somatic sensory system development
Rattus norvegicus, Gene Ontology annotations

The process whose specific outcome is the progression of a somatic sensory system over time from its formation to the mature structure. Somatic sensory system is the sensory system for the sense of touch and pain.

Identifier: GO:0160038
Synonyms: somatosensory system development
Parent terms: is a sensory system development
Aspect: biological process
Evidence codes: IEA electronic annotation; ISO sequence orthology

Genes annotated directly (2):
- Ulk1 (unc-51 like autophagy activating kinase 1): acts upstream of or within, ISO | involved in, IEA
- Ulk2 (unc-51 like autophagy activating kinase 2): acts upstream of or within, ISO | involved in, IEA
